# positive regulation of glucocorticoid receptor signaling pathway (GO:2000324)

Organism: Rattus norvegicus
Source: miEAA, GO Annotations indirect mature

microRNAs (6):
- rno-let-7d-5p
- rno-miR-10b-5p
- rno-miR-134-5p
- rno-miR-206-3p
- rno-miR-376b-5p
- rno-miR-124-3p
